Organism: Candida tropicalis MYA-3404
Source: Gene Ontology annotations
Aspect: biological process
Evidence codes: IEA electronic annotation

Genes annotated directly (1):
- SSY1 (Ssy1p): acts upstream of or within, IEA

GO term: response to amino acid
Any process that results in a change in state or activity of a cell or an organism (in terms of movement, secretion, enzyme production, gene expression, etc.) as a result of an amino acid stimulus. An amino acid is a carboxylic acids containing one or more amino groups.
Identifier: GO:0043200
Synonyms: response to amino acid stimulus
Parent terms: is a response to acid chemical
